GO term: nuclear matrix
Species: Saccharomyces cerevisiae S288C
Database: Gene Ontology annotations
Description: A dynamic, proteinaceous framework within the nucleus of eukaryotic cells, composed of proteins and RNA, that provides structural support for chromatin organization, gene regulation, and nuclear processes.
Identifier: GO:0016363
Synonyms: nucleoskeleton
Parent terms: is a cellular anatomical structure; part of nuclear lumen
Aspect: cellular component
Evidence codes: IBA biological aspect of ancestor; IDA direct assay; IEA electronic annotation

Genes annotated directly (3):
- LOS1 (Ran GTPase-binding protein LOS1): is active in, IBA | located in, IDA PMID:8366091
- CDC4 (SCF ubiquitin ligase complex subunit CDC4): located in, IDA PMID:2244914
- COF1 (cofilin): located in, IEA
